# Abnormal heart valve morphology

Organism: Homo sapiens
Source: Human Phenotype Ontology gene annotations
Further genes annotated only to more specific terms: 321

Any structural abnormality of a cardiac valve.

Genes with this phenotype in their diseases (63):
- HSPG2 (heparan sulfate proteoglycan 2): 1p36 deletion syndrome (ORPHA:1606, occasional)
- UBE4B (ubiquitination factor E4B): 1p36 deletion syndrome (ORPHA:1606, occasional)
- CHST14 (carbohydrate sulfotransferase 14): Musculocontractural Ehlers-Danlos syndrome (ORPHA:2953, occasional)
- LETM1 (leucine zipper and EF-hand containing transmembrane protein 1): Wolf-Hirschhorn syndrome (ORPHA:280, frequent)
- KCNJ8 (potassium inwardly rectifying channel subfamily J member 8): Cantú syndrome (ORPHA:1517, occasional)
- GBA1 (glucosylceramidase beta 1): Gaucher disease type 3 (ORPHA:77261, occasional)
- NELFA (negative elongation factor complex member A): Wolf-Hirschhorn syndrome (ORPHA:280, frequent)
- BRAF (B-Raf proto-oncogene, serine/threonine kinase): Cardiofaciocutaneous syndrome (ORPHA:1340, very frequent)
- LUZP1 (leucine zipper protein 1): 1p36 deletion syndrome (ORPHA:1606, occasional)
- KCNAB2 (potassium voltage-gated channel subfamily A regulatory beta subunit 2): 1p36 deletion syndrome (ORPHA:1606, occasional)
- RERE (arginine-glutamic acid dipeptide repeats): 1p36 deletion syndrome (ORPHA:1606, occasional)
- HGD (homogentisate 1,2-dioxygenase): Alkaptonuria (ORPHA:56, frequent)
- CTBP1 (C-terminal binding protein 1): Wolf-Hirschhorn syndrome (ORPHA:280, frequent)
- MAP2K1 (mitogen-activated protein kinase kinase 1): Cardiofaciocutaneous syndrome (ORPHA:1340, very frequent)
- NEDD4L (NEDD4 like E3 ubiquitin protein ligase): Periventricular nodular heterotopia (ORPHA:98892, frequent)
- HLA-B (major histocompatibility complex, class I, B): Takayasu arteritis (ORPHA:3287, very frequent)
- BIN1 (bridging integrator 1): Autosomal recessive centronuclear myopathy (ORPHA:169186, occasional)
- TTN (titin): Autosomal recessive centronuclear myopathy (ORPHA:169186, occasional)
- PRKCSH (PRKCSH beta subunit of glucosidase II): Isolated polycystic liver disease (ORPHA:2924, occasional)
- SPEN (spen family transcriptional repressor): 1p36 deletion syndrome (ORPHA:1606, occasional)
- TMTC3 (transmembrane O-mannosyltransferase targeting cadherins 3): Periventricular nodular heterotopia (ORPHA:98892, frequent)
- IDS (iduronate 2-sulfatase): mucopolysaccharidosis type 2 (OMIM:309900)
- IDUA (alpha-L-iduronidase): Hurler syndrome (ORPHA:93473, very frequent); Hurler-Scheie syndrome (ORPHA:93476, very frequent)
- COL1A2 (collagen type I alpha 2 chain): Cardiac-valvular Ehlers-Danlos syndrome (ORPHA:230851, very frequent)
- MAP2K2 (mitogen-activated protein kinase kinase 2): Cardiofaciocutaneous syndrome (ORPHA:1340, very frequent)
- ARF1 (ARF GTPase 1): Periventricular nodular heterotopia (ORPHA:98892, frequent)
- SMPD1 (sphingomyelin phosphodiesterase 1): Chronic visceral acid sphingomyelinase deficiency (ORPHA:77293, very rare)
- SEC63 (SEC63 protein translocation regulator): Isolated polycystic liver disease (ORPHA:2924, occasional)
- MLX (MAX dimerization protein MLX): Takayasu arteritis (ORPHA:3287, very frequent)
- SKI (SKI proto-oncogene): 1p36 deletion syndrome (ORPHA:1606, occasional)
- DSE (dermatan sulfate epimerase): Musculocontractural Ehlers-Danlos syndrome (ORPHA:2953, occasional)
- PRKACA (protein kinase cAMP-activated catalytic subunit alpha): Ellis-Van Creveld syndrome (ORPHA:289, very frequent)
- TNXB (tenascin XB): Classical-like Ehlers-Danlos syndrome type 1 (ORPHA:230839, occasional)
- ALG8 (ALG8 alpha-1,3-glucosyltransferase): Isolated polycystic liver disease (ORPHA:2924, occasional)
- PLXND1 (plexin D1): Common arterial trunk (ORPHA:3384, very frequent)
- PDPN (podoplanin): 1p36 deletion syndrome (ORPHA:1606, occasional)
- GABRD (gamma-aminobutyric acid type A receptor subunit delta): 1p36 deletion syndrome (ORPHA:1606, occasional)
- DYNC2LI1 (dynein cytoplasmic 2 light intermediate chain 1): Ellis-Van Creveld syndrome (ORPHA:289, very frequent)
- FLNA (filamin A): Periventricular nodular heterotopia (ORPHA:98892, frequent); Otopalatodigital syndrome type 2 (ORPHA:90652, frequent)
- CPLX1 (complexin 1): Wolf-Hirschhorn syndrome (ORPHA:280, frequent)
- EVC (EvC ciliary complex subunit 1): Ellis-Van Creveld syndrome (ORPHA:289, very frequent)
- MAP1B (microtubule associated protein 1B): Periventricular nodular heterotopia (ORPHA:98892, frequent)
- PRKCZ (protein kinase C zeta): 1p36 deletion syndrome (ORPHA:1606, occasional)
- IL12B (interleukin 12B): Takayasu arteritis (ORPHA:3287, very frequent)
- GLB1 (galactosidase beta 1): GM1 gangliosidosis type 1 (OMIM:230500)
- GALNS (galactosamine (N-acetyl)-6-sulfatase): mucopolysaccharidosis type 4A (OMIM:253000)
- ERMARD (ER membrane associated RNA degradation): Periventricular nodular heterotopia (ORPHA:98892, frequent)
- CASZ1 (castor zinc finger 1): 1p36 deletion syndrome (ORPHA:1606, occasional)
- GLI1 (GLI family zinc finger 1): Ellis-Van Creveld syndrome (ORPHA:289, very frequent)
- PIGG (phosphatidylinositol glycan anchor biosynthesis class G (EMM blood group)): Wolf-Hirschhorn syndrome (ORPHA:280, frequent)
- PRDM16 (PR/SET domain 16): 1p36 deletion syndrome (ORPHA:1606, occasional)
- PRKACB (protein kinase cAMP-activated catalytic subunit beta): Ellis-Van Creveld syndrome (ORPHA:289, very frequent)
- MMP23B (matrix metallopeptidase 23B): 1p36 deletion syndrome (ORPHA:1606, occasional)
- NSD2 (nuclear receptor binding SET domain protein 2): Wolf-Hirschhorn syndrome (ORPHA:280, frequent)
- EVC2 (EvC ciliary complex subunit 2): Ellis-Van Creveld syndrome (ORPHA:289, very frequent)
- RYR1 (ryanodine receptor 1): Autosomal recessive centronuclear myopathy (ORPHA:169186, occasional)
- ABCC9 (ATP binding cassette subfamily C member 9): Cantú syndrome (ORPHA:1517, occasional)
- ARFGEF2 (ARF guanine nucleotide exchange factor 2): Periventricular nodular heterotopia (ORPHA:98892, frequent)
- DNASE1L3 (deoxyribonuclease 1L3): Hypocomplementemic urticarial vasculitis (ORPHA:36412, occasional)
- LRP5 (LDL receptor related protein 5): Isolated polycystic liver disease (ORPHA:2924, occasional)
- SPEG (striated muscle enriched protein kinase): Autosomal recessive centronuclear myopathy (ORPHA:169186, occasional)
- KRAS (KRas proto-oncogene, GTPase): Cardiofaciocutaneous syndrome (ORPHA:1340, very frequent)
- GUSB (glucuronidase beta): mucopolysaccharidosis type 7 (OMIM:253220)

Identifier: HP:0001654
Synonyms: Abnormality of the heart valves; Valvular abnormality
Parent terms: is a Abnormal heart morphology
Child terms with annotated genes: Abnormal pulmonary valve morphology (57); Abnormal aortic valve morphology (190); Cardiac valve calcification (14); Abnormal atrioventricular valve morphology (191)
